Organism: Homo sapiens
Source: Harmonizome dataset GO Biological Process Annotations 2023
Set type: biological process
Association: gene-biological process associations from curated gene annotations
Measurement: association by literature curation

Genes (8):
DDAH1 NOS2 OAT NOS1 ARG2 ARG1 NOS3 DDAH2

Gene list: arginine catabolic process
The chemical reactions and pathways resulting in the breakdown of arginine, 2-amino-5-(carbamimidamido)pentanoic acid. (Gene Ontology, GO_0006527)
Link: http://amigo.geneontology.org/amigo/term/GO_0006527
